Gene set: SW48
Species: Homo sapiens
Database: Harmonizome dataset Achilles Cell Line Gene Essentiality Profiles
Set type: cell line
Association: gene-cell line associations by sensitivity of cell line to gene knockdown
Measurement: relative cell proliferation

Increased fitness (135):
- HOXC8 (homeobox C8)
- TUSC1 (tumor suppressor candidate 1)
- PCDHGA10 (protocadherin gamma subfamily A, 10)
- OR7E91P (olfactory receptor family 7 subfamily E member 91 pseudogene)
- ELL (elongation factor for RNA polymerase II)
- NOS2 (nitric oxide synthase 2)
- POLR1C (RNA polymerase I and III subunit C)
- RAB36 (RAB36, member RAS oncogene family)
- LAMB3 (laminin subunit beta 3)
- ATOH7 (atonal bHLH transcription factor 7)
- GNPAT (glyceronephosphate O-acyltransferase)
- SP2 (Sp2 transcription factor)
- CAPN9 (calpain 9)
- CAP2 (cyclase associated actin cytoskeleton regulatory protein 2)
- UBTF (upstream binding transcription factor)
- POLR3B (RNA polymerase III subunit B)
- UBE2G1 (ubiquitin conjugating enzyme E2 G1)
- ZNF689 (zinc finger protein 689)
- TARBP1 (tRNA guanosine 2 -O-methyltransferase TARBP1)
- HPCA (hippocalcin)
- PLD2 (phospholipase D2)
- ZNF83 (zinc finger protein 83)
- PMS2 (PMS1 homolog 2, mismatch repair system component)
- ALDH3B2 (aldehyde dehydrogenase 3 family member B2)
- UBA1 (ubiquitin like modifier activating enzyme 1)
- BTAF1 (B-TFIID TATA-box binding protein associated factor 1)
- DRC8 (dynein regulatory complex subunit 8)
- TICAM2 (TIR domain containing adaptor molecule 2)
- CABLES1 (Cdk5 and Abl enzyme substrate 1)
- AFG3L1P (AFG3 like matrix AAA peptidase subunit 1, pseudogene)
- CAMK1 (calcium/calmodulin dependent protein kinase I)
- IL31RA (interleukin 31 receptor A)
- HOXD11 (homeobox D11)
- PHF3 (PHD finger protein 3)
- TNFRSF10D (TNF receptor superfamily member 10d)
- FUBP3 (far upstream element binding protein 3)
- INMT (indolethylamine N-methyltransferase)
- METTL4 (methyltransferase 4, N6-adenosine)
- ALPG (alkaline phosphatase, germ cell)
- ABHD11 (abhydrolase domain containing 11)
- PECR (peroxisomal trans-2-enoyl-CoA reductase)
- HS6ST2 (heparan sulfate 6-O-sulfotransferase 2)
- MCHR2 (melanin concentrating hormone receptor 2)
- RPE (ribulose-5-phosphate-3-epimerase)
- IL7R (interleukin 7 receptor)
- IFT20 (intraflagellar transport 20)
- MAGED1 (MAGE family member D1)
- ZNF497 (zinc finger protein 497)
- MMP21 (matrix metallopeptidase 21)
- MYEF2 (myelin expression factor 2)
- RANBP1 (RAN binding protein 1)
- FAU (FAU ubiquitin like and ribosomal protein S30 fusion)
- LBX1 (ladybird homeobox 1)
- MMD2 (monocyte to macrophage differentiation associated 2)
- RHBDD3 (rhomboid domain containing 3)
- STK38L (serine/threonine kinase 38 like)
- PAQR4 (progestin and adipoQ receptor family member 4)
- FBXW4P1 (F-box and WD repeat domain containing 4 pseudogene 1)
- CACNA1I (calcium voltage-gated channel subunit alpha1 I)
- VEZF1 (vascular endothelial zinc finger 1)
- TPSG1 (tryptase gamma 1)
- SDHC (succinate dehydrogenase complex subunit C)
- RRM2 (ribonucleotide reductase regulatory subunit M2)
- LMNA (lamin A/C)
- RPS6KA3 (ribosomal protein S6 kinase A3)
- PIP5KL1 (phosphatidylinositol-4-phosphate 5-kinase like 1)
- H2AC15 (H2A clustered histone 15)
- ADAMTS13 (ADAM metallopeptidase with thrombospondin type 1 motif 13)
- PDIK1L (PDLIM1 interacting kinase 1 like)
- EIF2B2 (eukaryotic translation initiation factor 2B subunit beta)
- HSD11B1L (hydroxysteroid 11-beta dehydrogenase 1 like)
- BRPF3 (bromodomain and PHD finger containing 3)
- UCN (urocortin)
- ADAT3 (adenosine deaminase tRNA specific 3)
- TPCN2 (two pore segment channel 2)
- IVNS1ABP (influenza virus NS1A binding protein)
- TONSL (tonsoku like, DNA repair protein)
- GRAP (GRB2 related adaptor protein)
- RBM47 (RNA binding motif protein 47)
- HOXB6 (homeobox B6)
- NSRP1 (nuclear speckle splicing regulatory protein 1)
- CACNA2D1 (calcium voltage-gated channel auxiliary subunit alpha2delta 1)
- GDF10 (growth differentiation factor 10)
- RNPEP (arginyl aminopeptidase)
- PCK1 (phosphoenolpyruvate carboxykinase 1)
- PTPRN2 (protein tyrosine phosphatase receptor type N2)
- ID4 (inhibitor of DNA binding 4)
- NFIC (nuclear factor I C)
- HTRA4 (HtrA serine peptidase 4)
- FXYD2 (FXYD domain containing ion transport regulator 2)
- ARL9 (ARF like GTPase 9)
- PHPT1 (phosphohistidine phosphatase 1)
- NXF3 (nuclear RNA export factor 3)
- ZNF358 (zinc finger protein 358)
- ADRB3 (adrenoceptor beta 3)
- CP (ceruloplasmin)
- AKR1E2 (aldo-keto reductase family 1 member E2)
- KCNG4 (potassium voltage-gated channel modifier subfamily G member 4)
- NPHP4 (nephrocystin 4)
- RAB28 (RAB28, member RAS oncogene family)
- HAAO (3-hydroxyanthranilate 3,4-dioxygenase)
- KCNJ8 (potassium inwardly rectifying channel subfamily J member 8)
- GRM8 (glutamate metabotropic receptor 8)
- TAS2R1 (taste 2 receptor member 1)
- CNNM4 (cyclin and CBS domain divalent metal cation transport mediator 4)
- RAB1B (RAB1B, member RAS oncogene family)
- MORF4L1 (mortality factor 4 like 1)
- B3GNT4 (UDP-GlcNAc:betaGal beta-1,3-N-acetylglucosaminyltransferase 4)
- NDN (necdin, MAGE family member)
- EPRS1 (glutamyl-prolyl-tRNA synthetase 1)
- H2AC25 (H2A clustered histone 25)
- UQCRQ (ubiquinol-cytochrome c reductase complex III subunit VII)
- CAPSL (calcyphosine like)
- NUP54 (nucleoporin 54)
- SLC7A10 (solute carrier family 7 member 10)
- LPGAT1 (lysophosphatidylglycerol acyltransferase 1)
- NCBP3 (nuclear cap binding subunit 3)
- IL17RB (interleukin 17 receptor B)
- SOX18 (SRY-box transcription factor 18)
- TMED7-TICAM2 (TMED7-TICAM2 readthrough)
- EIF5A (eukaryotic translation initiation factor 5A)
- ZNF521 (zinc finger protein 521)
- ZBTB40 (zinc finger and BTB domain containing 40)
- HYOU1 (hypoxia up-regulated 1)
- RAB11A (RAB11A, member RAS oncogene family)
- CYP24A1 (cytochrome P450 family 24 subfamily A member 1)
- TRIM41 (tripartite motif containing 41)
- NUP58 (nucleoporin 58)
- EPHA8 (EPH receptor A8)
- PABPN1 (poly(A) binding protein nuclear 1)
- DMTF1 (cyclin D binding myb like transcription factor 1)
- HRK (harakiri, BCL2 interacting protein)
- MYOC (myocilin)
- POLR2G (RNA polymerase II subunit G)
- LPP (LIM domain containing preferred translocation partner in lipoma)

Decreased fitness (109):
- DNTT (DNA nucleotidylexotransferase)
- ERP29 (endoplasmic reticulum protein 29)
- PRSS48 (serine protease 48)
- AGPAT3 (1-acylglycerol-3-phosphate O-acyltransferase 3)
- FAS (Fas cell surface death receptor)
- ELF1 (E74 like ETS transcription factor 1)
- LDHB (lactate dehydrogenase B)
- PCDHA8 (protocadherin alpha 8)
- CSF3R (colony stimulating factor 3 receptor)
- ZSCAN5A (zinc finger and SCAN domain containing 5A)
- KCNJ15 (potassium inwardly rectifying channel subfamily J member 15)
- RAB35 (RAB35, member RAS oncogene family)
- NLRP3 (NLR family pyrin domain containing 3)
- PLOD1 (procollagen-lysine,2-oxoglutarate 5-dioxygenase 1)
- MORC1 (MORC family CW-type zinc finger 1)
- PSTPIP2 (proline-serine-threonine phosphatase interacting protein 2)
- EXO1 (exonuclease 1)
- STS (steroid sulfatase)
- SLC6A7 (solute carrier family 6 member 7)
- CCL7 (C-C motif chemokine ligand 7)
- GNPNAT1 (glucosamine-phosphate N-acetyltransferase 1)
- ATP6V0E1 (ATPase H+ transporting V0 subunit e1)
- PHF1 (PHD finger protein 1)
- SLC2A4 (solute carrier family 2 member 4)
- POFUT4 (protein O-fucosyltransferase 4)
- ALDH8A1 (aldehyde dehydrogenase 8 family member A1)
- BIRC8 (baculoviral IAP repeat containing 8)
- GPR183 (G protein-coupled receptor 183)
- LYPLAL1 (lysophospholipase like 1)
- VAMP7 (vesicle associated membrane protein 7)
- PRG3 (proteoglycan 3, pro eosinophil major basic protein 2)
- SLC25A15 (solute carrier family 25 member 15)
- CPN1 (carboxypeptidase N subunit 1)
- EPHA4 (EPH receptor A4)
- SLC4A5 (solute carrier family 4 member 5)
- GNG7 (G protein subunit gamma 7)
- MC3R (melanocortin 3 receptor)
- MYO1A (myosin IA)
- CCKBR (cholecystokinin B receptor)
- RGS17 (regulator of G protein signaling 17)
- PCDH11Y (protocadherin 11 Y-linked)
- CBR3 (carbonyl reductase 3)
- CYLD (CYLD lysine 63 deubiquitinase)
- RAPGEFL1 (Rap guanine nucleotide exchange factor like 1)
- SLC26A6 (solute carrier family 26 member 6)
- CYP2R1 (cytochrome P450 family 2 subfamily R member 1)
- UBAP2 (ubiquitin associated protein 2)
- RASGRP2 (RAS guanyl releasing protein 2)
- RIN2 (Ras and Rab interactor 2)
- GPR119 (G protein-coupled receptor 119)
- HEY2 (hes related family bHLH transcription factor with YRPW motif 2)
- TK1 (thymidine kinase 1)
- SLC26A11 (solute carrier family 26 member 11)
- IL17RC (interleukin 17 receptor C)
- POLB (DNA polymerase beta)
- NLK (nemo like kinase)
- PTEN (phosphatase and tensin homolog)
- SLC25A40 (solute carrier family 25 member 40)
- LMO7 (LIM domain 7)
- DCHS1 (dachsous cadherin-related 1)
- ZNF781 (zinc finger protein 781 (pseudogene))
- PTENP1 (phosphatase and tensin homolog pseudogene 1)
- GTF2A1L (general transcription factor IIA subunit 1 like)
- KCNJ10 (potassium inwardly rectifying channel subfamily J member 10)
- CTNNB1 (catenin beta 1)
- IL1RAP (interleukin 1 receptor accessory protein)
- CXCL11 (C-X-C motif chemokine ligand 11)
- CST11 (cystatin 11)
- ZNF250 (zinc finger protein 250)
- PCDHA4 (protocadherin alpha 4)
- MCM4 (minichromosome maintenance complex component 4)
- TRPM3 (transient receptor potential cation channel subfamily M member 3)
- PPP1R9A (protein phosphatase 1 regulatory subunit 9A)
- FZD4 (frizzled class receptor 4)
- KCTD3 (potassium channel tetramerization domain containing 3)
- STON1-GTF2A1L (STON1-GTF2A1L readthrough)
- SOX30 (SRY-box transcription factor 30)
- MAD1L1 (mitotic arrest deficient 1 like 1)
- ITGB3BP (integrin subunit beta 3 binding protein)
- ANPEP (alanyl aminopeptidase, membrane)
- NME1 (NME/NM23 nucleoside diphosphate kinase 1)
- IDI1 (isopentenyl-diphosphate delta isomerase 1)
- ARF5 (ARF GTPase 5)
- PCDHA13 (protocadherin alpha 13)
- LRRFIP1 (LRR binding FLII interacting protein 1)
- HAL (histidine ammonia-lyase)
- EHBP1 (EH domain binding protein 1)
- MMP14 (matrix metallopeptidase 14)
- FBXO9 (F-box protein 9)
- PTS (6-pyruvoyltetrahydropterin synthase)
- GLP2R (glucagon like peptide 2 receptor)
- RAB23 (RAB23, member RAS oncogene family)
- RP1 (RP1 axonemal microtubule associated)
- MAP3K7 (mitogen-activated protein kinase kinase kinase 7)
- GATM (glycine amidinotransferase)
- ZNF382 (zinc finger protein 382)
- KRT17 (keratin 17)
- HSDL1 (hydroxysteroid dehydrogenase like 1)
- NCS1 (neuronal calcium sensor 1)
- PLA2G7 (phospholipase A2 group VII)
- PCDHA6 (protocadherin alpha 6)
- ACAA1 (acetyl-CoA acyltransferase 1)
- IL2RA (interleukin 2 receptor subunit alpha)
- NME1-NME2 (NME1-NME2 readthrough)
- PDE6B (phosphodiesterase 6B)
- FRAS1 (Fraser extracellular matrix complex subunit 1)
- ADAMDEC1 (ADAM like decysin 1)
- ELMO2 (engulfment and cell motility 2)
- SASH3 (SAM and SH3 domain containing 3)
